Organism: Homo sapiens
Source: DGIdb

Targets (4):
- PDGFRB (platelet derived growth factor receptor beta): CIViC
- ABCB1 (ATP binding cassette subfamily B member 1): CIViC
- ABL1 (ABL proto-oncogene 1, non-receptor tyrosine kinase): inhibitor; CIViC, ChEMBL, GuideToPharmacology, MyCancerGenome, TTD
- LYN (LYN proto-oncogene, Src family tyrosine kinase): inhibitor; ChEMBL, GuideToPharmacology, MyCancerGenome, TTD

Compound: BAFETINIB
